Gene set: 4,5-Dihydro-4-hydroxy-5-S-glutathionyl-benzo[a]pyrene
Species: Homo sapiens
Database: Harmonizome dataset HMDB Metabolites of Enzymes
Description: A peptide that has formula C30H29N3O7S. (Chemical Entities of Biological Interest Ontology, CHEBI_34374)
Link: http://www.hmdb.ca/metabolites/HMDB60391
Set type: metabolite
Association: protein-metabolite associations by manual literature curation
Measurement: association by literature curation

Genes (19):
- GSTA1 (glutathione S-transferase alpha 1)
- GSTA2 (glutathione S-transferase alpha 2)
- GSTA3 (glutathione S-transferase alpha 3)
- GSTA4 (glutathione S-transferase alpha 4)
- GSTA5 (glutathione S-transferase alpha 5)
- GSTK1 (glutathione S-transferase kappa 1)
- GSTM1 (glutathione S-transferase mu 1)
- GSTM2 (glutathione S-transferase mu 2)
- GSTM3 (glutathione S-transferase mu 3)
- GSTM4 (glutathione S-transferase mu 4)
- GSTM5 (glutathione S-transferase mu 5)
- GSTO1 (glutathione S-transferase omega 1)
- GSTO2 (glutathione S-transferase omega 2)
- GSTP1 (glutathione S-transferase pi 1)
- GSTT1 (glutathione S-transferase theta 1)
- GSTT2B (glutathione S-transferase theta 2B)
- MGST1 (microsomal glutathione S-transferase 1)
- MGST2 (microsomal glutathione S-transferase 2)
- MGST3 (microsomal glutathione S-transferase 3)
